# chemical synaptic transmission, postsynaptic

Organism: Drosophila melanogaster
Source: Gene Ontology annotations
Aspect: biological process
Evidence codes: IEA electronic annotation

The part of synaptic transmission occurring in the post-synapse: a signal transduction pathway consisting of neurotransmitter receptor activation and its effects on postsynaptic membrane potential and the ionic composition of the postsynaptic cytosol.

Genes annotated directly: involved in, IEA (11):
- nAChRalpha1 (nicotinic Acetylcholine Receptor alpha1)
- nAChRalpha2 (nicotinic Acetylcholine Receptor alpha2)
- nAChRalpha3 (nicotinic Acetylcholine Receptor alpha3)
- nAChRalpha4 (nicotinic Acetylcholine Receptor alpha4)
- nAChRalpha5 (nicotinic Acetylcholine Receptor alpha5)
- nAChRalpha6 (nicotinic Acetylcholine Receptor alpha6)
- nAChRalpha7 (nicotinic Acetylcholine Receptor alpha7)
- nAChRbeta1 (nicotinic Acetylcholine Receptor beta1)
- nAChRbeta2 (nicotinic Acetylcholine Receptor beta2)
- nAChRbeta3 (nicotinic Acetylcholine Receptor beta3)
- NtR (NtR)

Further genes annotated to more specific terms (11):
alka, CG6927, GluClalpha, Grd, HisCl1, ort, pHCl-1, pHCl-2, Rab3GAP1, SecCl, Smn

Identifier: GO:0099565
Synonyms: postsynaptic process involved in chemical synaptic transmission
Parent terms: is a cell surface receptor signaling pathway; is a nervous system process; part of chemical synaptic transmission
Child terms with annotated genes: excitatory postsynaptic potential (22)
